# PLCD3

Organism: Homo sapiens
Source: miEAA, NPInter precursor

microRNAs (2):
- hsa-mir-107
- hsa-mir-320a
